Organism: Danio rerio
Source: Alliance of Genome Resources disease annotations
Evidence codes: IEA electronic annotation

Associated genes (1):
- ciroz (ciliated left-right organizer protein containing ZP-N domains): implicated via orthology, IEA based on CIROZ (Hsa)

Disease: visceral heterotaxy 14
A visceral heterotaxy that has material basis in homozygous or compound heterozygous mutation in the C1ORF127 gene on chromosome 1p36.
Identifier: DOID:0061123
Synonyms: HETEROTAXY, VISCERAL, 14, AUTOSOMAL; HTX14
Parent terms: is a Visceroatrial Heterotaxy, Autosomal Recessive
